# serratus ventralis

Organism: Mus musculus
Source: Alliance of Genome Resources curated wild-type expression
Aspect: anatomical structure

Genes expressed here (2):
- Pygm (muscle glycogen phosphorylase): (TS23, RNA in situ) PMID:21267068
- Tmem14c (transmembrane protein 14C): (TS23, RNA in situ) PMID:21267068

Identifier: EMAPA:18525
Parent terms: is a serratus muscle
